# positive regulation of multi-organism process (GO:0043902)

Organism: Caenorhabditis elegans
Source: WormEnrichr library GO Biological Process 2018
Set type: genes annotated to a Gene Ontology biological process

Genes (24):
- unc-52 (Basement membrane proteoglycan;Basement membrane-specific heparan sulfate proteoglycan core protein;Ig-like domain-containing protein)
- cnnm-1 (Metal transporter cnnm-1)
- lin-3 (EGF-like domain-containing protein;Protein lin-3)
- cnnm-2 (Metal transporter cnnm-2)
- pat-3 (Integrin beta pat-3)
- laf-1 (ATP-dependent RNA helicase laf-1)
- vhp-1 (Tyrosine-protein phosphatase vhp-1;protein-tyrosine-phosphatase)
- szy-20 (SUZ domain-containing protein;Suppressor of zyg-1 protein 20)
- unc-112 (Protein unc-112)
- vbh-1 (RNA helicase)
- ced-9 (Apoptosis regulator ced-9)
- pmk-1 (Mitogen-activated protein kinase pmk-1)
- pab-1 (Polyadenylate-binding protein)
- atx-2 (Ataxin-2 homolog;Sm domain-containing protein)
- deb-1 (Vinculin)
- myo-3 (Myosin-3)
- pat-4 (Integrin-linked protein kinase homolog pat-4)
- oma-1 (CCCH-type zinc finger protein oma-1)
- cnnm-5 (Metal transporter cnnm-5)
- cnnm-4 (Metal transporter cnnm-4)
- csp-2 (Putative inactive caspase subunit p14)
- daf-16 (Forkhead box protein O)
- oma-2 (CCCH-type zinc finger protein oma-2)
- unc-15 (Paramyosin)
